Organism: Homo sapiens
Source: Harmonizome dataset HPO Gene-Disease Associations
Set type: phenotype
Association: gene-phenotype associations by mapping disease genes to disease phenotypes
Measurement: association by data aggregation

Genes (350):
ABCC9, ABCD4, ABL1, ACP5, ACTC1, ACTN2, ADA, ADA2, ADAM17, AGA, AICDA, AK2, AP3B1, ARHGAP26, ARHGAP31, ARHGEF12, ATM, ATRX, B2M, BAG3, BAX, BCL3, BCR, BLM, BLNK,
BRAF, BRCA2, BRIP1, BTK, BUB1, BUB1B, BUB3, CALR, CAPN3, CARD11, CASP10, CASP8, CAVIN1, CBFB, CBL, CCBE1, CD19, CD247, CD27, CD3D, CD3E, CD40, CD40LG, CD79A, CD79B,
CD81, CD8A, CDSN, CEBPA, CEBPE, CEP57, CES1, CFTR, CHD7, CHEK2, CIITA, CLCN7, CLN3, CNBP, COG6, COL1A1, CORO1A, CR2, CRYAB, CSRP3, CTC1, CXCR4, CYBA, CYBB, DCLRE1C,
DCTN4, DES, DKC1, DMD, DNMT3B, DOCK6, DOCK8, DOLK, DSG2, EIF2AK3, ELANE, EOGT, EPG5, ERCC2, ERCC3, ERCC4, ERCC6L2, ERMAP, ETV6, EVC, EVC2, FANCA, FANCB, FANCC, FANCD2,
FANCE, FANCF, FANCG, FANCI, FANCL, FANCM, FAS, FASLG, FAT4, FBXL4, FERMT3, FHL2, FKTN, FLT3, FMO3, FTCD, FUCA1, G6PC3, GATA1, GATA2, GATAD1, GBA1, GFI1, GLB1, GMPS,
GPI, GSS, GTF2H5, HAX1, HLA-B, ICOS, IFIH1, IGHM, IGHV4-34, IGLL1, IKBKB, IKBKG, IL21, IL2RA, IL2RG, IL7R, IRAK4, ITGB2, ITK, IVD, JAGN1, JAK2, JAK3, KIT, KLHDC8B,
KMT2A, KRAS, KRT1, KRT9, LAMA4, LAMTOR2, LBR, LDB3, LIG4, LIPA, LMBRD1, LMNB2, LPIN2, LPP, LRBA, LRRC8A, LYL1, LYST, MAGT1, MAN2B1, MDM2, MEFV, MLF1, MLH1, MLLT10,
MMAA, MMAB, MMACHC, MMUT, MOGS, MPL, MS4A1, MSH2, MSH6, MVK, MYB, MYBPC3, MYD88, MYH6, MYH7, MYH9, MYPN, NBN, NCF1, NCF2, NCF4, NEU1, NEXN, NF1, NFKB2,
NHEJ1, NHP2, NLRP3, NOD2, NOP10, NOTCH1, NPC1, NPC2, NPM1, NRAS, NSD1, NSD3, NSUN2, NUP214, PALB2, PBX1, PCCA, PCCB, PDGFRA, PDGFRB, PGM3, PICALM, PIGL, PIK3CA, PIK3CD,
PIK3R1, PLCG2, PLN, PMM2, PMS2, PNP, POLA1, PRDM16, PRF1, PRKCD, PSEN1, PSEN2, PSG1, PSMB8, PSTPIP1, PTPN11, PTPRC, RAB27A, RAC2, RAD51C, RAF1, RAG1, RAG2, RARA, RB1,
RBM20, RBM8A, RBPJ, RECQL4, RFX5, RFXANK, RFXAP, RMRP, RNF168, RPL11, RPL15, RPL26, RPL35A, RPL5, RPS10, RPS17, RPS19, RPS24, RPS26, RPS29, RPS7, RTEL1, RUNX1, SALL4, SARS2,
SBDS, SCARB2, SCN5A, SCN9A, SDHA, SEMA3E, SETX, SFTPA2, SGCD, SH2B3, SH2D1A, SH3GL1, SLC17A5, SLC35A1, SLC35C1, SLC37A4, SLC39A4, SLC46A1, SLC7A7, SLX4, SMARCAL1, SMPD1, SP110, SPINK5, STAT3,
STING1, STK4, STS, STX11, STX1A, STXBP2, TAFAZZIN, TBX1, TBXAS1, TCAP, TCF3, TCN2, TERC, TERT, TET2, TGFB1, THPO, TINF2, TLX1, TMPO, TNFRSF11A, TNFRSF13B, TNFRSF13C, TNFRSF1A, TNFSF12,
TNNC1, TNNI3, TNNT2, TP53, TPM1, TREM2, TREX1, TTN, TXNRD2, TYK2, TYROBP, UMPS, UNC119, UNC13D, UNG, USB1, VCL, VPS13B, VPS45, WAS, WIPF1, WRAP53, XIAP, ZAP70, ZBTB24

Set: abnormality of cellular immune system
An abnormality of the morphology or counts of the cells that make up the immune system. (Human Phenotype Ontology, HP_0010987)
Link: http://compbio.charite.de/hpoweb/showterm?id=HP:0010987
